GO term: polyphosphate catabolic process
Species: Aspergillus nidulans FGSC A4
Database: Gene Ontology annotations
Description: The chemical reactions and pathways resulting in the breakdown of a polyphosphate, the anion or salt of polyphosphoric acid.
Identifier: GO:0006798
Synonyms: polyphosphate breakdown; polyphosphate catabolism; polyphosphate degradation
Parent terms: is a polyphosphate metabolic process; is a catabolic process
Aspect: biological process
Evidence codes: IBA biological aspect of ancestor; IEA electronic annotation

Genes annotated directly (2):
- ANIA_06251 (polyphosphatase DDP1): involved in, IEA
- ANIA_01148 (endopolyphosphatase): involved in, IBA
